Organism: Danio rerio
Source: Gene Ontology annotations
Aspect: biological process
Evidence codes: IBA biological aspect of ancestor; IEA electronic annotation; IGI genetic interaction; IMP mutant phenotype; ISS sequence or structural similarity

Genes annotated directly (6):
- amotl2a (angiomotin like 2a): acts upstream of or within, IMP PMID:21937427
- arhgef7b (Rho guanine nucleotide exchange factor 7b): acts upstream of or within, IMP PMID:22206757
- itgb8 (integrin subunit beta 8): acts upstream of or within, IGI with ZFIN:ZDB-MRPHLNO-120823-7, ZFIN:ZDB-MRPHLNO-120907-1 PMID:22206757
- lmo2 (LIM domain only 2 (rhombotin-like 1)): acts upstream of or within, IMP PMID:27792641
- nr2f1a (nuclear receptor subfamily 2, group F, member 1a): acts upstream of or within, IMP PMID:25157918
- tek (TEK tyrosine kinase, endothelial): involved in, IBA

Genes annotated directly: involved in, ISS (4):
dlg1b, dlg1a, loxl2a, loxl2b

Genes annotated directly: involved in, IEA (4):
si:ch211-40k21.9, si:ch73-382f3.1, zgc:113364, zgc:158320

Further genes annotated to more specific terms (3):
- nrarpa (NOTCH regulated ankyrin repeat protein a)
- nrarpb (NOTCH regulated ankyrin repeat protein b)
- vegfaa (vascular endothelial growth factor Aa)

GO term: endothelial cell proliferation
The multiplication or reproduction of endothelial cells, resulting in the expansion of a cell population. Endothelial cells are thin flattened cells which line the inside surfaces of body cavities, blood vessels, and lymph vessels, making up the endothelium.
Identifier: GO:0001935
Parent terms: is a epithelial cell proliferation
Child terms with annotated genes: blood vessel endothelial cell proliferation involved in sprouting angiogenesis (3)
